neurotrophin signaling pathway
Homo sapiens, Gene Ontology annotations

The series of molecular signals initiated by neurotrophin binding to its receptor on the surface of a target cell, and ending with the regulation of a downstream cellular process, e.g. transcription. Neurotrophins are a family of secreted growth factors that induce the survival, development, and function of neurons.

Identifier: GO:0038179
Synonyms: neurotrophin receptor signaling pathway
Parent terms: is a cell surface receptor signaling pathway; part of cellular response to growth factor stimulus
Child terms with annotated genes: nerve growth factor signaling pathway (11); neurotrophin TRK receptor signaling pathway (10)
Aspect: biological process
Evidence codes: IEA electronic annotation

Genes annotated directly (3):
- GFRA1 (GDNF family receptor alpha 1): involved in, IEA
- NTRK2 (neurotrophic receptor tyrosine kinase 2): involved in, IEA
- NTRK3 (neurotrophic receptor tyrosine kinase 3): involved in, IEA

Further genes annotated to more specific terms (19):
- AKT1S1 (AKT1 substrate 1)
- BCAR1 (BCAR1 scaffold protein, Cas family member)
- BDNF (brain derived neurotrophic factor)
- CASP3 (caspase 3)
- DDIT4 (DNA damage inducible transcript 4)
- DOCK3 (dedicator of cytokinesis 3)
- HAP1 (huntingtin associated protein 1)
- KIDINS220 (kinase D interacting substrate 220)
- MAGI2 (membrane associated guanylate kinase, WW and PDZ domain containing 2)
- NGF (nerve growth factor)
- NTF3 (neurotrophin 3)
- NTF4 (neurotrophin 4)
- NTRK1 (neurotrophic receptor tyrosine kinase 1)
- RAP1A (RAP1A, member of RAS oncogene family)
- RAPGEF1 (Rap guanine nucleotide exchange factor 1)
- RAPGEF2 (Rap guanine nucleotide exchange factor 2)
- SHOC2 (SHOC2 leucine rich repeat scaffold protein)
- SOS1 (SOS Ras/Rac guanine nucleotide exchange factor 1)
- ZFYVE27 (zinc finger FYVE-type containing 27)
